Organism: Homo sapiens
Source: MSigDB 2026.2.Hs, BioCarta pathways

Members (19):
CANX CUL1 EDEM1 FBXO2 GANAB MAN1A1 MAN1A2 MAN1C1 MAN2A2 MAN2B1 MAN2C1 MOGS RBX1 SAE1 SEC61A1 SKP1 UBA2 UBE2I UGGT1

Gene list: BIOCARTA_ERAD_PATHWAY
ERbassociated degradation (ERAD) Pathway
